AZD-3161
Homo sapiens, Probes & Drugs

Targets (4):
- KCNH2 (potassium voltage-gated channel subfamily H member 2): cellular pActivity 4.9
- SCN9A (sodium voltage-gated channel alpha subunit 9): biochemical pActivity 7.14; cellular pActivity 7.14
- CNR1 (cannabinoid receptor 1): biochemical pActivity 5.3
- SCN5A (sodium voltage-gated channel alpha subunit 5): biochemical pActivity 4.89; cellular pActivity 4.89
